Organism: Rattus norvegicus
Source: Gene Ontology annotations
Aspect: biological process
Evidence codes: ISO sequence orthology

Genes annotated directly (1):
- Atoh7 (atonal bHLH transcription factor 7): involved in, ISO

GO term: positive regulation of retinal ganglion cell axon guidance
Any process that activates or increases the frequency, rate or extent of retinal ganglion cell axon guidance.
Identifier: GO:1902336
Synonyms: positive regulation of retinal ganglion cell axon pathfinding; up regulation of retinal ganglion cell axon guidance; up regulation of retinal ganglion cell axon pathfinding; up-regulation of retinal ganglion cell axon guidance; up-regulation of retinal ganglion cell axon pathfinding; upregulation of retinal ganglion cell axon guidance
Parent terms: is a regulation of retinal ganglion cell axon guidance; is a positive regulation of axon guidance
Regulates: positively regulates retinal ganglion cell axon guidance
